decreased NADH dehydrogenase (ubiquinone) activity
Schizosaccharomyces pombe, PomBase single-locus phenotype annotations

A molecular function phenotype in which the observed rate of NADH dehydrogenase (ubiquinone) activity is decreased.

Identifier: FYPO:0003321
Synonyms: reduced NADH dehydrogenase (ubiquinone) activity
Parent terms: is a decreased catalytic activity; is a abnormal NADH dehydrogenase (ubiquinone) activity

Genes whose perturbation gives this phenotype (1):
- coq8 (protein kinase COQ8): coq8delta (deletion, Enzyme assay data) PMID:8668131
